Organism: Mus musculus
Source: Alliance of Genome Resources disease annotations
Evidence codes: IEA electronic annotation

Associated genes (1):
- Yrdc (yrdC domain containing (E.coli)): implicated via orthology, IEA based on YRDC (Hsa)

Disease: Galloway-Mowat syndrome 10
A Galloway-Mowat syndrome characterized by onset of symptoms soon after birth that has material basis in homozygous or compound heterozygous mutation in the YRDC gene on chromosome 1p34.
Identifier: DOID:0061293
Synonyms: GAMOS10; YRDC-RELATED CONDITION
Parent terms: is a autosomal recessive disease; is a Galloway-Mowat syndrome
